signal transduction in response to DNA damage (GO:0042770)
Caenorhabditis elegans, WormEnrichr library GO Biological Process GeneRIF Predicted zscore

Set type: genes predicted for the term from their co-expression with genes already linked to it

Genes (200):
Y76A2B.4, grk-1, nhr-138, T28B11.1, cdk-5, supr-1, xrep-4, T26A5.6, sao-1, F58D5.5, F36D4.5, hxk-1, pyk-1, znf-236, zyg-11, T10D4.6, F28C10.3, rnp-1, srdf-3, tbx-36, pdzd-8, unc-94, B0238.9, F58D5.9, lin-25,
gras-1, aap-1, mig-38, cah-1, cdc-42, acr-5, C49H3.4, atf-7, kin-18, wdr-20, F30A10.3, F12A10.8, cyb-2.2, F54B11.5, lmd-2, F58B3.6, ckk-1, daf-4, T02E1.2, dip-2, B0546.4, pgap-1, ced-5, ehs-1, F26F4.6,
bath-44, gcc-2, rin-1, daf-19, zer-1, sel-11, F25H2.7, F32D1.3, T11G6.5, daf-18, mspn-1, tbp-1, C53D5.1, vab-1, cpna-3, glb-15, T14B4.8, ZK524.4, R06C1.6, spn-4, K02D10.4, Y34D9A.8, M01B12.4, zfp-1, cfap-20,
nmat-2, nhr-66, Y54G2A.26, F35C11.5, pigc-1, maco-1, fbxa-153, nfyb-1, mcp-1, C09G9.1, calm-1, Y50D4C.6, ulp-4, snpc-1.4, usp-46, tbc-20, mtm-6, lag-1, mina-1, F35A5.8, ipla-6, frpr-21, ikke-1, rgs-1, D1007.10,
ztf-1, twk-13, daf-1, syx-18, lgc-31, mapk-15, pos-1, C50B6.3, tag-266, cit-1.1, atx-3, rbr-2, tex-2, set-14, M02E1.1, kcnl-4, nhr-71, gls-1, F33G12.6, C33A11.2, nhr-274, unc-26, K10C3.4, kvs-2, spk-1,
ric-7, tol-1, miz-1, phlp-2, acr-6, let-526, ing-3, gpr-158, nish-1, snx-27, F10E7.9, picc-1, baz-2, ate-1, tmem-39, npr-14, T05H10.1, nca-2, C09D4.4, cyb-2.1, mel-26, T05B11.7, unc-16, F31B9.3, lin-59,
ZK829.9, tbc-8, cki-2, ehbp-1, ZK1307.7, gldi-3, kel-1, ccz-1, dmd-9, mnk-1, lst-6, C06H2.7, F47D12.9, F53F10.8, inx-7, arrd-6, mex-5, aka-1, pac-1, arx-2, pdtf-1, cap-1, T04C9.1, pho-5, sto-4,
sup-17, lat-1, Y57G11C.33, C32D5.10, hsf-1, C06A5.3, ztf-8, nhr-20, eipr-1, fog-1, mbk-2, F38B7.3, R10E11.6, rga-6, age-1, nhr-4, Y43B11AR.3, Y57G11C.18, sqv-3, ceh-6, F11A10.5, num-1, pmk-2, air-1, F55H2.7
